Organism: Homo sapiens
Source: Enrichr library Rummagene signatures
Set type: gene sets mined from supplementary tables of open-access papers
Resource: https://rummagene.com/

Labelled up (185):
ABCC1, ABCE1, ADA, ADGRG1, ADGRG5, ALDH18A1, ALS2, AMD1, ANGPT1, ANKRD27, APEX1, ATP1B1, ATP8B2, AVEN, B4GALT6, BAHCC1, BCKDHB, BCL11A, BCS1L, BIVM, BZW2, CAD, CASP6, CBFA2T3, CCDC125,
CCNB1IP1, CD244, CDCA7L, CDK6, CEP290, CEP41, CEP43, CEP83, CFAP36, CFAP68, CHST12, CLIP2, CMSS1, COL24A1, COQ4, CPXM1, CREB3L4, CSPP1, CSTPP1, CYTL1, DDX10, DENND11, DNMT3A, DNMT3B, DPH5,
DPY19L3, DPY19L4, DTD2, EFHC1, EHBP1, EMID1, ERMP1, EXTL2, FAIM, FAM216A, FAM229B, FAM234A, FANCL, GATA2, GCDH, GDF11, GMDS, GUCY1A1, HACD1, HIBADH, HIBCH, HSD17B8, IARS1, IGLL1, IGLL5,
IMMP1L, IMMP2L, IMPDH2, INTS13, IPO11, IPO5, IRAK1BP1, ISYNA1, ITGA6, ITGB3BP, KAT2A, KATNB1, KPTN, L3HYPDH, LMAN1, LRBA, LRRC34, LYRM1, LZTFL1, MAP7, MAST4, MED12, MEGF6, METTL8, MIB1,
MLC1, MNMIP1, MRPL45, MRPS27, MSI2, MYO5C, NARS2, NIT2, NLK, NME7, OCIAD2, OGT, ORAI3, PAICS, PARP1, PEMT, PFAS, PHF14, PKD2, PLA2G12A, PLAGL1, PM20D2, POGLUT2, POLR3D, PRKACB,
PRKCQ, PTPRF, PUS7, QPRT, RAVER2, RNF125, RPAP2, RPP40, RSL1D1, RXYLT1, SAMD13, SCARB1, SCCPDH, SINHCAF, SLC12A2, SLC17A9, SLC39A10, SLC9B2, SMYD3, SOX4, SPATA7, SPNS2, SRBD1, SSBP2, STN1,
STRBP, STX17, STXBP5, SUPT3H, SV2A, SYNJ2BP, TARBP1, TASP1, TCEAL1, TESPA1, TEX30, TFB2M, TIA1, TIE1, TM7SF3, TMEM220, TMTC4, TP53BP1, TRAF5, TRMT13, TSC22D1, TSEN2, TTC3, TTC7B, UNC119B,
WT1, ZBTB8A, ZC3H8, ZDHHC23, ZNF22, ZNF512, ZNHIT6, ZNRF1, ZRANB2, ZSCAN18

Set: PMC4351165-NIHMS624934-supplement-2.xlsx-195 Genes Up In High DNMT3B-Table S1a One Hundred Ninety-Five Upregulated Genes In High DNMT3B Expressers Each Test Is At P 0 001 And FDR 0 01
Study: PMC4351165
